Organism: Danio rerio
Source: Gene Ontology annotations
Aspect: molecular function
Evidence codes: IBA biological aspect of ancestor; IEA electronic annotation; ISS sequence or structural similarity

Genes annotated directly (4):
- polr2ea: enables, IEA
- primpol: enables, ISS; IBA
- polrmt: enables, IEA
- polr1a: enables, IEA

Genes annotated directly: contributes to, IBA | enables, IEA (7):
polr2i, polr3a, polr2b, polr3b, polr1d, polr2k, polr2a

GO term: DNA-directed RNA polymerase activity
Catalysis of the reaction: nucleoside triphosphate + RNA(n) = diphosphate + RNA(n+1). Utilizes a DNA template, i.e. the catalysis of DNA-template-directed extension of the 3'-end of an RNA strand by one nucleotide at a time. Can initiate a chain 'de novo'.
Identifier: GO:0003899
Parent terms: is a 5'-3' RNA polymerase activity
